# mesenchymal layer of ventral pelvic urethra of male

Organism: Mus musculus
Source: Alliance of Genome Resources curated wild-type expression
Aspect: anatomical structure

Genes expressed here (59):
- Ptk2 (PTK2 protein tyrosine kinase 2): (TS25, RNA in situ)
- Foxf1 (forkhead box F1): (TS25, RNA in situ)
- Ror1 (receptor tyrosine kinase-like orphan receptor 1): (TS25, RNA in situ)
- Wnt16 (WNT family member 16): (TS25, RNA in situ); (TS28, RNA in situ)
- Itga4 (integrin alpha 4): (TS25, RNA in situ)
- Bmp2 (bone morphogenetic protein 2): (TS25, RNA in situ)
- Snai1 (snail family zinc finger 1): (TS25, RNA in situ)
- Rspo1 (R-spondin 1): (TS25, RNA in situ)
- Pelo (pelota mRNA surveillance and ribosome rescue factor): (TS25, RNA in situ)
- Usf1 (upstream transcription factor 1): (TS23, RNA in situ)
- Ddr2 (discoidin domain receptor family, member 2): (TS25, RNA in situ)
- Tacc2 (transforming, acidic coiled-coil containing protein 2): (TS23, RNA in situ) PMID:22988430
- Adgre1 (adhesion G protein-coupled receptor E1): (TS25, RNA in situ)
- Rnf187 (ring finger protein 187): (TS25, RNA in situ)
- Axin2 (axin 2): (TS25, RNA in situ)
- Dnmt3b (DNA methyltransferase 3B): (TS26, RNA in situ); (TS28, RNA in situ); 2 more
- Srd5a2 (steroid 5 alpha-reductase 2): (TS25, RNA in situ)
- Pdgfrb (platelet derived growth factor receptor, beta polypeptide): (TS25, RNA in situ)
- Crabp1 (cellular retinoic acid binding protein I): (TS25, RNA in situ)
- Wnt3a (WNT family member 3A): (TS25, RNA in situ)
- Twist1 (twist basic helix-loop-helix transcription factor 1): (TS25, RNA in situ)
- Wnt11 (WNT family member 11): (TS25, RNA in situ)
- Wif1 (Wnt inhibitory factor 1): (TS25, RNA in situ); (TS28, RNA in situ); 1 more
- Osr1 (odd-skipped related transcription factor 1): (TS23, RNA in situ)
- Rspo4 (R-spondin 4): (TS28, RNA in situ); (TS25, RNA in situ)
- Fzd7 (frizzled class receptor 7): (TS25, RNA in situ)
- Wnt9a (WNT family member 9A): (TS25, RNA in situ); (TS28, RNA in situ)
- Rspo2 (R-spondin 2): (TS25, RNA in situ)
- Rarg (retinoic acid receptor, gamma): (TS23, RNA in situ)
- Ets1 (Ets proto-oncogene 1, transcription factor): (TS25, RNA in situ)
- Actg2 (actin, gamma 2, smooth muscle, enteric): (TS25, RNA in situ)
- Wnt6 (WNT family member 6): (TS28, RNA in situ)
- Jag1 (jagged 1): (TS25, RNA in situ)
- Acta2 (actin alpha 2, smooth muscle, aorta): (TS25, RNA in situ)
- Elf3 (E74-like factor 3): (TS25, RNA in situ)
- Zeb2 (zinc finger E-box binding homeobox 2): (TS25, RNA in situ)
- Rac1 (Rac family small GTPase 1): (TS25, RNA in situ)
- Snai2 (snail family zinc finger 2): (TS25, RNA in situ)
- Lef1 (lymphoid enhancer binding factor 1): (TS25, RNA in situ); (TS28, RNA in situ)
- Ilf3 (interleukin enhancer binding factor 3): (TS25, RNA in situ)
- Esrrg (estrogen-related receptor gamma): (TS23, RNA in situ)
- Wnt5b (WNT family member 5B): (TS28, RNA in situ); (TS25, RNA in situ)
- Wnt5a (WNT family member 5A): (TS23, RNA in situ); (TS25, RNA in situ); 1 more
- Kdm1a (lysine (K)-specific demethylase 1A): (TS24, RNA in situ); (TS26, RNA in situ); 4 more
- Six6 (sine oculis-related homeobox 6): (TS23, RNA in situ)
- Mafb (MAF bZIP transcription factor B): (TS23, RNA in situ) PMID:18452486
- Cd44 (CD44 antigen): (TS25, RNA in situ)
- Gata2 (GATA binding protein 2): (TS23, RNA in situ); (TS25, RNA in situ)
- Fgf10 (fibroblast growth factor 10): (TS25, RNA in situ)
- Hoxd12 (homeobox D12): (TS23, RNA in situ)
- Wnt2b (wingless-type MMTV integration siteWNT): (TS25, RNA in situ)
- Frzb (frizzled-related protein): (TS25, RNA in situ)
- Rgs5 (regulator of G-protein signaling 5): (TS25, RNA in situ)
- Wnt4 (WNT family member 4): (TS28, RNA in situ)
- Zim1 (zinc finger, imprinted 1): (TS23, RNA in situ)
- Dnmt3a (DNA methyltransferase 3A): (TS28, RNA in situ); (TS25, RNA in situ); 3 more
- Twist2 (twist basic helix-loop-helix transcription factor 2): (TS25, RNA in situ); (TS24, RNA in situ)
- Etv1 (ets variant 1): (TS25, RNA in situ)
- Dnmt1 (DNA methyltransferase 1): (TS26, RNA in situ); (TS28, RNA in situ); 2 more

Further genes annotated to more specific terms (1):
- Sulf2 (sulfatase 2)

Identifier: EMAPA:31550
Parent terms: part of mesenchymal layer of pelvic urethra of male
Child terms with annotated genes: lamina propria of ventral pelvic urethra of male (40); muscularis mucosa of ventral pelvic urethra of male (30); submucosa of ventral pelvic urethra of male (32)
